Organism: Caenorhabditis elegans
Source: Gene Ontology annotations
Aspect: cellular component
Evidence codes: IBA biological aspect of ancestor; IDA direct assay; IEA electronic annotation

Genes annotated directly (16):
- arl-6 (ADP-ribosylation factor-like protein 6): is active in, IBA | located in, IDA PMID:15314642
- bbs-1 (BBSome complex member BBS1): is active in, IBA | located in, IDA PMID:15231740; IEA
- bbs-5 (BBSome complex member bbs-5): located in, IDA PMID:27930654
- cfap-36 (Cilia- and flagella-associated protein 36): is active in, IBA | located in, IDA PMID:27930654; IEA
- che-13 (Intraflagellar transport protein che-13): located in, IDA PMID:12651157; IDA PMID:18337471; IEA
- dyf-11 (TRAF3-interacting protein 1): is active in, IBA | located in, IDA PMID:18369462; IEA
- dylt-2 (Tctex1 domain-containing protein 2): located in, IDA PMID:15790967
- famh-161 (Protein fam-161): located in, IDA PMID:27930654; IEA
- ifta-1 (Anaphase-promoting complex subunit 4-like WD40 domain-containing protein): located in, IDA PMID:17021254
- ifta-2 (Intraflagellar transport associated protein 2): located in, IDA PMID:16968739; IEA
- maph-9 (Protein maph-9): located in, IDA PMID:27930654; IEA
- mapk-15 (Mitogen-activated protein kinase 15): located in, IDA PMID:29021280; IEA
- osm-12 (BBSome complex member bbs-7): is active in, IBA | located in, IEA
- rab-28 (Ras-related protein Rab-28): located in, IDA PMID:27930654; IEA
- xbx-1 (Cytoplasmic dynein 2 light intermediate chain 1): is active in, IBA | located in, IDA PMID:12802075; IDA (part of AFD) PMID:25335890; IDA PMID:27930654; IEA
- yap-1 (Yes-associated protein homolog 1): located in, IDA PMID:27930654; IEA

Genes annotated directly: located in, IEA (11):
bbs-8, R02E12.4, cfap-20, Y110A7A.9, K04F10.2, rpi-1, bbs-2, che-10, efhc-1, ccep-97, osm-3

Genes annotated directly: is active in, IBA (6):
- che-11 (WD_REPEATS_REGION domain-containing protein)
- kap-1 (Kinesin-associated protein)
- K09E2.2 (Casc1_N domain-containing protein)
- dyla-1 (DYnein Light chain, Axonemal p28 type)
- osm-1 (Intraflagellar transport protein osm-1)
- che-3 (Cytoplasmic dynein 2 heavy chain 1)

Further genes annotated to more specific terms (8):
klp-20, H03A11.2, dhc-3, klp-11, tbb-4, tba-5, T08G11.3, dyf-1

GO term: axoneme
The bundle of microtubules and associated proteins that forms the core of cilia (also called flagella) in eukaryotic cells and is responsible for their movements.
Identifier: GO:0005930
Synonyms: ciliary axoneme; cilium axoneme; flagellar axoneme; flagellum axoneme
Parent terms: is a cellular anatomical structure; part of cytoskeleton; part of ciliary plasm
Child terms with annotated genes: axonemal dynein complex (1); axonemal microtubule (8); axonemal heterotrimeric kinesin-II complex (3)
